Disease: liver benign neoplasm
Species: Caenorhabditis elegans
Database: Alliance of Genome Resources disease annotations
Description: Tumors or cancer of the LIVER.
Identifier: DOID:916
Synonyms: epithelial hepatic and intrahepatic bile duct neoplasm
Parent terms: is a endocrine organ benign neoplasm; is a hepatobiliary benign neoplasm; is a Liver Neoplasms
Child terms with annotated genes: hepatocellular adenoma (43)
Evidence codes: IEA electronic annotation

Associated genes (25):
- aldo-1 (Fructose-bisphosphate aldolase 1): marker via orthology, IEA based on Aldob (Rno)
- cid-1 (4Fe-4S ferredoxin-type domain-containing protein): implicated via orthology, IEA based on TUT4 (Hsa)
- F11E6.8 (Protein kinase domain-containing protein;Serine-threonine/tyrosine-protein kinase catalytic domain-containing protein): marker via orthology, IEA based on Met (Rno)
- his-12 (Histone H2A): marker via orthology, IEA based on H2ax (Rno)
- his-16 (Histone H2A): marker via orthology, IEA based on H2ax (Rno)
- his-19 (Histone H2A): marker via orthology, IEA based on H2ax (Rno)
- his-21 (Histone H2A): marker via orthology, IEA based on H2ax (Rno)
- his-3 (Histone H2A): marker via orthology, IEA based on H2ax (Rno)
- his-30 (Histone H2A): marker via orthology, IEA based on H2ax (Rno)
- his-33 (Histone H2A): marker via orthology, IEA based on H2ax (Rno)
- his-35 (Histone H2A): marker via orthology, IEA based on H2ax (Rno)
- his-43 (Histone H2A): marker via orthology, IEA based on H2ax (Rno)
- his-47 (Histone H2A): marker via orthology, IEA based on H2ax (Rno)
- his-51 (Histone H2A): marker via orthology, IEA based on H2ax (Rno)
- his-53 (Histone H2A): marker via orthology, IEA based on H2ax (Rno)
- his-57 (Histone H2A): marker via orthology, IEA based on H2ax (Rno)
- his-61 (Histone H2A): marker via orthology, IEA based on H2ax (Rno)
- his-65 (Histone H2A): marker via orthology, IEA based on H2ax (Rno)
- his-68 (Histone H2A): marker via orthology, IEA based on H2ax (Rno)
- his-7 (Histone H2A): marker via orthology, IEA based on H2ax (Rno)
- hsp-110 (Heat shock protein 110): marker via orthology, IEA based on Hspa4 (Rno)
- mthf-1 (putative methylenetetrahydrofolate reductase (NADPH)): marker via orthology, IEA based on Mthfr (Rno)
- pup-2 (PAP-associated domain-containing protein): implicated via orthology, IEA based on TUT4 (Hsa)
- sek-1 (Dual specificity mitogen-activated protein kinase kinase sek-1): marker via orthology, IEA based on MAP2K3 (Hsa)
- set-4 (Histone-lysine N-methyltransferase Suv4-20): marker via orthology, IEA based on Kmt5c (Rno)

Further genes annotated to more specific terms (43):
cyp-14A4 cyp-33C3 cyp-35C1 cyp-14A2 cyp-35B1 cyp-34A2 cyp-33E1 cyp-23A1 let-60 cyp-35A1 cyp-34A7 cyp-33C11 cyp-35B2 cyp-35B3 cyp-34A9 cyp-33A1 daf-9 cyp-35D1 cyp-33C9 cyp-33C2 cyp-34A1 ptp-2 cyp-35A2 dach-1 cyp-35A3
cyp-33C6 cyp-33C12 cyp-36A1 cyp-33C7 cyp-34A10 cyp-14A5 cyp-35A5 cyp-33C5 cyp-33C8 cyp-14A1 cyp-34A8 cyp-33C1 cyp-33C4 cyp-34A6 cyp-35A4 cyp-34A5 cyp-33E2 cyp-33B1
